HUTU80
Homo sapiens, Harmonizome dataset CCLE Cell Line Gene CNV Profiles

Set type: cell line
Association: gene-cell line associations by copy number variation of gene across cell lines
Measurement: copy number variation by microarray

High copy number (35):
- HP (haptoglobin)
- HPR (haptoglobin-related protein)
- SERHL2 (serine hydrolase like 2)
- SERHL (serine hydrolase like (pseudogene))
- RRP7A (ribosomal RNA processing 7 homolog A)
- GLB1L2 (galactosidase beta 1 like 2)
- PPIP5K1 (diphosphoinositol pentakisphosphate kinase 1)
- CROCCP2 (CROCC pseudogene 2)
- PRSS46P (serine protease 46, pseudogene)
- NEFH (neurofilament heavy chain)
- NKX3-2 (NK3 homeobox 2)
- LINC01096 (long independently transcribed non-coding RNA 1096)
- LINC01097 (long independently transcribed non-coding RNA 1097)
- MIR5091 (microRNA 5091)
- CKMT1B (creatine kinase, mitochondrial 1B)
- NBPF1 (NBPF member 1)
- RAB28 (RAB28, member RAS oncogene family)
- BOD1L1 (biorientation of chromosomes in cell division 1 like 1)
- STRC (stereocilin)
- MST1P2 (macrophage stimulating 1 pseudogene 2)
- MUC4 (mucin 4, cell surface associated)
- DDT (D-dopachrome tautomerase)
- GTF2H2 (general transcription factor IIH subunit 2)
- LOC647859
- NAIP (NLR family apoptosis inhibitory protein)
- PRSS45P (serine protease 45, pseudogene)
- TMEM236 (transmembrane protein 236)
- CATSPER2 (cation channel sperm associated 2)
- CKMT1A (creatine kinase, mitochondrial 1A)
- DEFB109A (defensin beta 109A (pseudogene))
- LRRC4C (leucine rich repeat containing 4C)
- CTSLP2 (cathepsin L pseudogene 2)
- NBPF9 (NBPF member 9)
- GUSBP9 (GUSB pseudogene 9)
- LOC649352 (ubiquitin carboxyl-terminal hydrolase 17-like protein 2-like)

Low copy number (130):
RALGAPA2, CAST, LINC00885, AOAH, SPIDR, MIR4325, KCMF1, GGCX, MAT2A, LOC100630918, ZNF317, SLC8A1, RGS7, TGOLN2, CAPG, SH2D6, LOC284950, VAMP5, VAMP8, TMEM150A, RNF181, C2orf68, USP39, SFTPB, ATOH8,
GNLY, CHMP3, MIR4779, CD8A, KDM3A, SNORD94, PTCD3, POLR1A, ANAPC1P1, RNF103, OR2L13, ELMOD3, ST3GAL5, MYRIP, MIR4470, ASPH, IMMT, RNF223, AGRN, RETSAT, CHSY3, MRPL35, CD8B, C1orf159, TCF7L1,
LOC285074, LEPROT, LEPR, OR6K3, EZH1, TUBG1, COASY, MLX, PSMC3IP, CNTNAP1, CCR10, PLEKHH3, TUBG2, NAGLU, HSD17B1, RETREG3, MIR5010, CAVIN1, STAT3, OR5P2, ATP6V0A1, ADGRL3, STAT5A, REEP1, RALYL,
HMHB1, ENOX1, LOC284009, CDRT15P1, COX10, THAP3, PHF13, COX10-DT, DNAJC11, TAS1R1, NOL9, PLEKHG5, TNFRSF25, HES2, MIR4252, ESPN, MIR4689, ZBTB48, GRIP1, RPL22, RNF207, HES3, GPR153, KLHL21, CAP2,
ICMT, SMIM1, GFOD3P, C1orf174, LRRC47, LINC01346, LINC01134, CLCNKB, LOC284661, WWOX, MIR4417, DFFB, CCDC27, KCNAB2, TTC34, MMEL1, PRXL2B, CHD5, MIR4251, PRDM16-DT, ACTRT2, ACOT7, CEP104, ALG11, UTP14C,
MRPS31P5, NEK3, NEK5, ELOVL6, CCDC70
